# abortive

Organism: Homo sapiens
Source: Harmonizome dataset GeneRIF Biological Term Annotations
Set type: biological term
Association: gene-biological term associations from literature-supported statements describing functions of genes
Measurement: association by literature curation

Genes (19):
- BAX (BCL2 associated X, apoptosis regulator)
- BIRC5 (baculoviral IAP repeat containing 5)
- CASP8 (caspase 8)
- CD46 (CD46 molecule)
- CDC7 (cell division cycle 7)
- DAXX (death domain associated protein)
- EPO (erythropoietin)
- EPOR (erythropoietin receptor)
- HEXIM1 (HEXIM P-TEFb complex subunit 1)
- IFI16 (interferon gamma inducible protein 16)
- MPG (N-methylpurine DNA glycosylase)
- MTRFR (mitochondrial translation release factor in rescue)
- PPARG (peroxisome proliferator activated receptor gamma)
- PSEN1 (presenilin 1)
- SAMHD1 (SAM and HD domain containing deoxynucleoside triphosphate triphosphohydrolase 1)
- STING1 (stimulator of interferon response cGAMP interactor 1)
- TDP2 (tyrosyl-DNA phosphodiesterase 2)
- TP53 (tumor protein p53)
- WRN (WRN RecQ like helicase)
